emerging
Homo sapiens, Harmonizome dataset GeneRIF Biological Term Annotations

Set type: biological term
Association: gene-biological term associations from literature-supported statements describing functions of genes
Measurement: association by literature curation

Genes (149):
ABCA4, AHR, AKT1, ALK, ANGPTL8, APEX1, APOE, APPL1, AQP1, ARF6, ARRB1, ATP2B4, BRAF, BRCA1, BRCA2, BRMS1, CACNA1D, CANX, CCS, CDH1, CDKN1B, CHFR, CHGB, CLCN5, CSF1R,
CTCF, CTLA4, CTSA, CTSE, CYP2J2, DNAJA2, DPP6, DRD4, DYNC1I1, E2F1, EDN1, EGR1, EP300, EPHX2, ERBB2, ESR1, ESR2, ETS1, EVC2, EZH2, F2RL1, FCER1A, FCGRT, FGF19, FLT3,
FMR1, FOXO1, FURIN, FXN, GADD45A, GH1, GHRL, GJA1, GLUD1, GNRH1, GSK3A, GSTT1, GTF3C1, HAVCR1, HCK, HFE, HGS, HIF1A, HLA-G, HMGB1, HSPG2, IDH1, IDH2, IGF1, IGF2BP2,
IKZF1, IL10, IL1B, IL33, INPP5D, KALRN, KHDRBS1, KIT, KRT8, LCN2, LHCGR, LRP12, LRRK2, MAPT, MIR34A, MMP2, MMP9, MRE11, MTOR, MYH10, MYO10, NAT1, NAT2, NBN, NEDD4,
NF1, NOD2, OPN4, PCDH19, PER1, PIK3CA, PLTP, PMS2, POLR2G, PPARD, PRKCQ, PROM1, PTPN1, RAD50, RB1CC1, RBM4, RBPJ, RHOT1, RHOT2, RIT1, RPA1, SALL4, SCN5A, SERPINF1, SIRT1,
SIRT2, SMAP1, SNCA, SORCS1, SPI1, SRC, TGFB1, TMPRSS11E, TMPRSS13, TNFRSF12A, TNFSF12, TNNI3, TNNT2, TP53, TP63, TP73, TRAF4, TRPA1, TUBB3, TXNRD1, TYRP1, UBTF, VAV1, VEGFA
